peroxisome biogenesis disorder 10A
Homo sapiens, Rat Genome Database disease ontology annotations

A Zellweger syndrome that has material basis in homozygous mutation in the PEX3 gene on chromosome 6q24.

Identifier: DOID:0080484
Synonyms: PBD10A; peroxisome biogenesis disorder 10A (Zellweger)
Parent terms: is a peroxisomal biogenesis disorder; is a Zellweger syndrome
Evidence codes: IAGP association of genotype and phenotype

Genes annotated directly (1):
- PEX3 (peroxisomal biogenesis factor 3): IAGP from ClinVar; IAGP from OMIM; IAGP from ClinVar PMID:17576681; 2 more
